GO term: transcription elongation factor complex
Species: Caenorhabditis elegans
Database: Gene Ontology annotations
Description: Any protein complex that interacts with RNA polymerase II to increase (positive transcription elongation factor) or reduce (negative transcription elongation factor) the rate of transcription elongation.
Identifier: GO:0008023
Parent terms: is a nuclear protein-containing complex; part of nucleoplasm
Child terms with annotated genes: cyclin/CDK positive transcription elongation factor complex (4); Cdc73/Paf1 complex (6); NELF complex (1); DSIF complex (2); super elongation complex (1); FACT complex (3); elongin complex (5)
Aspect: cellular component
Evidence codes: IBA biological aspect of ancestor; IDA direct assay; IEA electronic annotation; ISS sequence or structural similarity

Genes annotated directly (6):
- emb-5 (Suppressor of Ty 6 homolog): part of, IBA
- ell-1 (OCEL domain-containing protein): part of, IEA; IBA
- eaf-1 (Ell-associated factor Eaf): part of, IBA
- elpc-4 (Elongator complex protein 4): part of, ISS
- tceb-3 (Transcription elongation factor B polypeptide 3): part of, IDA PMID:8896449
- elof-1 (Transcription elongation factor 1 homolog): part of, IBA

Further genes annotated to more specific terms (20):
ccnk-1, cdc-73, cdk-12, cit-1.1, cit-1.2, ctr-9, elb-1, elc-1, elc-2, F02E9.10, F54F7.10, gei-13, hmg-3, hmg-4, leo-1, pafo-1, rtfo-1, spt-16, spt-4, spt-5
